non-syndromic X-linked intellectual disability 72
Xenopus tropicalis, Alliance of Genome Resources disease annotations

A non-syndromic X-linked intellectual disability that has material basis in hemizygous mutation in the RAB39B gene on chromosome Xq28.

Identifier: DOID:0112059
Synonyms: INTELLECTUAL DISABILITY, X-LINKED 72; MRX72; XLID72; X-linked intellectual developmental disorder 72; X-linked mental retardation 72
Parent terms: is a non-syndromic X-linked intellectual disability; is a X-linked recessive disease
Evidence codes: IEA electronic annotation

Associated genes (1):
- rab39b (RAB39B, member RAS oncogene family): implicated via orthology, IEA based on RAB39B (Hsa), Rab39b (Mmu)
